GO term: male pronucleus
Species: Macaca mulatta
Database: Gene Ontology annotations
Description: The pronucleus originating from the spermatozoa that was involved in fertilization.
Identifier: GO:0001940
Parent terms: is a pronucleus
Aspect: cellular component
Evidence codes: IBA biological aspect of ancestor; IEA electronic annotation

Genes annotated directly (2):
- METTL23 (methyltransferase like 23): is active in, IEA
- STPG4 (sperm-tail PG-rich repeat containing 4): is active in, IBA | located in, IEA

Genes annotated directly: located in, IEA (5):
- TBP (TATA-box binding protein)
- CBX1 (chromobox 1)
- TET3 (tet methylcytosine dioxygenase 3)
- CCNA2 (cyclin A2)
- RIF1 (replication timing regulatory factor 1)
